positive regulation of oocyte maturation
Gallus gallus, Gene Ontology annotations

Any process that activates or increases the frequency, rate or extent of oocyte maturation.

Identifier: GO:1900195
Synonyms: up regulation of oocyte maturation; up-regulation of oocyte maturation; upregulation of oocyte maturation
Parent terms: is a regulation of oocyte maturation; is a positive regulation of cell maturation; is a positive regulation of reproductive process
Regulates: positively regulates oocyte maturation
Aspect: biological process
Evidence codes: IEA electronic annotation

Genes annotated directly (2):
- BNC1 (basonuclin 1): involved in, IEA
- SIRT2 (sirtuin 2): involved in, IEA
